# kinesin II complex

Organism: Sus scrofa
Source: Gene Ontology annotations
Aspect: cellular component
Evidence codes: IBA biological aspect of ancestor; IEA electronic annotation

A complex consisting of two distinct motor subunits that form a heterodimer complexed with a third non-motor accessory subunit, the kinesin associated protein or KAP; the KIF3 heterodimer interacts via its C-terminal portion with KAP, which is thought to regulate the binding of the motor to cargo membranes.

Genes annotated directly (4):
- KIF3A (kinesin family member 3A): part of, IEA
- KIF3B (kinesin family member 3B): part of, IEA
- KIF3C (kinesin family member 3C): part of, IEA
- KIFAP3 (kinesin associated protein 3): part of, IBA

Identifier: GO:0016939
Parent terms: is a kinesin complex
